# BLADDER DYSFUNCTION, AUTONOMIC, WITH IMPAIRED PUPILLARY REFLEX AND SECONDARY CAKUT

Organism: Rattus norvegicus
Source: Rat Genome Database disease ontology annotations
Evidence codes: ISO sequence orthology

An autosomal recessive neurogenic disorder with onset in utero or early childhood. Affected individuals have impaired neuronal bladder and ureteral innervation causing coordination defects that result in secondary structural defects of the renal system, including hydronephrosis, vesicoureteral reflux (VUR), and small kidneys.

Genes annotated directly (1):
- Chrna3 (cholinergic receptor nicotinic alpha 3 subunit): ISO from OMIM; ISO from ClinVar PMID:25741868

Identifier: DOID:9001213
Synonyms: acontractile detrusor; atony of urinary bladder; BAIPRCK
Parent terms: is a congenital anomalies of the kidney and urinary tract; is a autonomic neuropathy; is a abnormal pupillary function; is a neurogenic bladder
